# rno-miR-448-3p

Organism: Rattus norvegicus
Source: miRDB v6.0
Method: targets predicted by MirTarget, scored from 50 to 100; a score above 80 is most likely real

Predicted targets, score 80 to 90 (66):
- Tesk2 (testis associated actin remodelling kinase 2)
- Tceal1 (transcription elongation factor A like 1)
- Syn1 (synapsin I)
- Golph3 (golgi phosphoprotein 3)
- Rab3c (RAB3C, member RAS oncogene family)
- Nbl1 (NBL1, DAN family BMP antagonist)
- Bicc1 (BicC family RNA binding protein 1)
- Dnajb11 (DnaJ heat shock protein family (Hsp40) member B11)
- Igf1r (insulin-like growth factor 1 receptor)
- Slc25a2 (solute carrier family 25 member 2)
- Armh4 (armadillo-like helical domain containing 4)
- Gem (GTP binding protein overexpressed in skeletal muscle)
- Ss18 (SS18 subunit of BAF chromatin remodeling complex)
- Stt3a (STT3 oligosaccharyltransferase complex catalytic subunit A)
- Vezf1 (vascular endothelial zinc finger 1)
- Ccp110 (centriolar coiled-coil protein 110)
- Pik3c2g (phosphatidylinositol-4-phosphate 3-kinase, catalytic subunit type 2 gamma)
- Ibsp (integrin-binding sialoprotein)
- Gtf3c3 (general transcription factor IIIC subunit 3)
- Ppp1r3a (protein phosphatase 1, regulatory subunit 3A)
- Fgl2 (fibrinogen-like 2)
- Cspg4b (chondroitin sulfate proteoglycan 4B)
- Hectd2 (HECT domain E3 ubiquitin protein ligase 2)
- Daam1 (dishevelled associated activator of morphogenesis 1)
- Kcnb1 (potassium voltage-gated channel subfamily B member 1)
- Add1 (adducin 1)
- Rcor1 (REST corepressor 1)
- Smurf1 (SMAD specific E3 ubiquitin protein ligase 1)
- Socs5 (suppressor of cytokine signaling 5)
- Btg3 (BTG anti-proliferation factor 3)
- Sptbn4 (spectrin, beta, non-erythrocytic 4)
- Tfip11 (tuftelin interacting protein 11)
- Zfp521 (zinc finger protein 521)
- Ltv1 (LTV1 ribosome biogenesis factor)
- Prkar2b (protein kinase cAMP-dependent type II regulatory subunit beta)
- Sh3bgrl (SH3 domain binding glutamate rich protein like)
- Zdhhc1 (zDHHC palmitoyltransferase 1)
- Dynlt3 (dynein light chain Tctex-type 3)
- Zfyve16 (zinc finger FYVE-type containing 16)
- Paip1 (poly(A) binding protein interacting protein 1)
- Rab7a (RAB7A, member RAS oncogene family)
- Peli1 (pellino E3 ubiquitin protein ligase 1)
- Mcmdc2 (minichromosome maintenance domain containing 2)
- Tagln3 (transgelin 3)
- Htr1f (5-hydroxytryptamine receptor 1F)
- Tmub2 (transmembrane and ubiquitin-like domain containing 2)
- Slc7a11 (solute carrier family 7 member 11)
- Prkab2 (protein kinase AMP-activated non-catalytic subunit beta 2)
- Bpnt2 (3'(2'), 5'-bisphosphate nucleotidase 2)
- Spast (spastin)
- Pbk (PDZ binding kinase)
- Mrpl45 (mitochondrial ribosomal protein L45)
- Foxd1 (forkhead box D1)
- Stimate (STIM activating enhancer)
- Paqr9 (progestin and adipoQ receptor family member 9)
- Lrrc57 (leucine rich repeat containing 57)
- Pfn2 (profilin 2)
- Slc6a19 (solute carrier family 6 member 19)
- Fbxl14 (F-box and leucine-rich repeat protein 14)
- Pcdhgc5 (protocadherin gamma subfamily C, 5)
- Zswim2 (zinc finger, SWIM-type containing 2)
- Add3 (adducin 3)
- Pip4p2 (phosphatidylinositol-4,5-bisphosphate 4-phosphatase 2)
- Elf2 (E74 like ETS transcription factor 2)
- Kank4 (KN motif and ankyrin repeat domains 4)
- Bach2 (BACH transcriptional regulator 2)

Predicted targets, score 90 to 100 (42):
- Sorl1 (sortilin related receptor 1)
- Tmsb4x (thymosin beta 4, X-linked)
- Hey2 (hes-related family bHLH transcription factor with YRPW motif 2)
- Atosa (atos homolog A)
- Lhfpl6 (LHFPL tetraspan subfamily member 6)
- Bmpr1a (bone morphogenetic protein receptor type 1A)
- Wwp1 (WW domain containing E3 ubiquitin protein ligase 1)
- Gan (gigaxonin)
- Scn7a (sodium voltage-gated channel alpha subunit 7)
- Extl2 (exostosin-like glycosyltransferase 2)
- Robo2 (roundabout guidance receptor 2)
- Fbxo33 (F-box protein 33)
- Osbpl9 (oxysterol binding protein-like 9)
- Cry1 (cryptochrome circadian regulator 1)
- Bcl2 (BCL2, apoptosis regulator)
- Ankrd42 (ankyrin repeat domain 42)
- Grip2 (glutamate receptor interacting protein 2)
- Gpr158 (G protein-coupled receptor 158)
- Prkcb (protein kinase C, beta)
- Vps37a (VPS37A subunit of ESCRT-I)
- Irx2 (iroquois homeobox 2)
- Map2k6 (mitogen-activated protein kinase kinase 6)
- Cap1 (cyclase associated actin cytoskeleton regulatory protein 1)
- Ptbp1 (polypyrimidine tract binding protein 1)
- Nat1 (N-acetyltransferase 1)
- Gatm (glycine amidinotransferase)
- Rtn4rl1 (reticulon 4 receptor-like 1)
- Aig1 (androgen-induced 1)
- Wrnip1 (WRN helicase interacting protein 1)
- Sh3kbp1 (SH3 domain-containing kinase-binding protein 1)
- Aurkb (aurora kinase B)
- Klf5 (KLF transcription factor 5)
- Sbno2 (strawberry notch homolog 2)
- Epha4 (Eph receptor A4)
- Bmal1 (basic helix-loop-helix ARNT like 1)
- Tpcn1 (two pore segment channel 1)
- Kctd9 (potassium channel tetramerization domain containing 9)
- Irs2 (insulin receptor substrate 2)
- Prkx (protein kinase cAMP-dependent X-linked catalytic subunit)
- Azin1 (antizyme inhibitor 1)
- Phf3 (PHD finger protein 3)
- Dpp4 (dipeptidylpeptidase 4)

Transcript models since retired from RefSeq, score 80 or more (4):
NM_001106635 NM_001106690 NM_001107038 NM_001109554
